response to hydroxyurea
Macaca mulatta, Gene Ontology annotations

Any process that results in a change in state or activity of a cell or an organism (in terms of movement, secretion, enzyme production, gene expression, etc.) as a result of a hydroxyurea stimulus.

Identifier: GO:0072710
Synonyms: response to HU
Parent terms: is a response to nitrogen compound
Child terms with annotated genes: cellular response to hydroxyurea (7)
Aspect: biological process
Evidence codes: IEA electronic annotation

Genes annotated directly (1):
- KAT7 (lysine acetyltransferase 7): involved in, IEA

Further genes annotated to more specific terms (7):
ATRX, SPIDR, BLM, RTF2, DDX11, DDI1, TIMELESS
